Organism: Danio rerio
Source: Gene Ontology annotations
Aspect: biological process
Evidence codes: IBA biological aspect of ancestor; ISS sequence or structural similarity

Genes annotated directly (2):
- cpeb1b (cytoplasmic polyadenylation element binding protein 1b): involved in, ISS; IBA
- rbm24a (RNA binding motif protein 24a): involved in, ISS

Genes annotated directly: involved in, IBA (4):
cpeb3 cpeb4b cpeb2 cpeb4a

Further genes annotated to more specific terms (3):
- dapl1b.1 (death associated protein like 1b, tendem duplicate 1)
- zgc:103482 (zgc:103482)
- dap (death associated protein)

GO term: negative regulation of cytoplasmic translation
Any process that stops, prevents or reduces the frequency, rate or extent of cytoplasmic translation.
Identifier: GO:2000766
Parent terms: is a negative regulation of translation; is a regulation of cytoplasmic translation
Regulates: negatively regulates cytoplasmic translation
Child terms with annotated genes: cytosolic ribosome hibernation (3)
